Compound: SJ000024939
Species: Homo sapiens
Database: DGIdb

Targets (6):
- APAF1 (apoptotic peptidase activating factor 1): DTC
- ATAD5 (ATPase family AAA domain containing 5): DTC
- EHMT2 (euchromatic histone lysine methyltransferase 2): DTC
- GMNN (geminin DNA replication inhibitor): DTC
- KDM4E (lysine demethylase 4E): DTC
- MAPT (microtubule associated protein tau): DTC
